# calmodulin-activated dual specificity 3',5'-cyclic-GMP, 3',5'-cyclic-AMP phosphodiesterase activity (GO:0004117)

Organism: Mus musculus
Source: miEAA, GO Annotations indirect mature

microRNAs (8):
- mmu-miR-466f-3p
- mmu-miR-532-5p
- mmu-miR-669c-3p
- mmu-miR-24-3p
- mmu-miR-466i-3p
- mmu-miR-467f
- mmu-miR-466q
- mmu-miR-879-3p
